GO term: necroptotic signaling pathway
Species: Mus musculus
Database: Gene Ontology annotations
Description: The series of molecular signals which triggers the necroptotic death of a cell. The pathway starts with reception of a signal, is characterized by activation of receptor-interacting serine/threonine-protein kinase 1 and/or 3 (RIPK1/3, also called RIP1/3), and ends when the execution phase of necroptosis is triggered.
Identifier: GO:0097527
Synonyms: necroptosis signaling pathway; necroptotic signal transduction
Parent terms: is a signal transduction; part of necroptotic process
Aspect: biological process
Evidence codes: IBA biological aspect of ancestor; IDA direct assay; IEA electronic annotation; IGI genetic interaction; IMP mutant phenotype; ISO sequence orthology; ISS sequence or structural similarity

Genes annotated directly (5):
- Tnf (tumor necrosis factor): acts upstream of or within, IGI with Ripk1 PMID:19498109; IGI with Ripk3 PMID:19498109; IGI with Ripk1 PMID:21052097; IGI with Birc2 PMID:21052097; 6 more | involved in, ISS; IEA; ISO
- Mlkl (mixed lineage kinase domain-like): involved in, IMP PMID:22265413; IBA; IEA; ISO
- Ripk1 (receptor (TNFRSF)-interacting serine-threonine kinase 1): involved in, IMP PMID:21876153; IMP PMID:31827281; IBA; IEA; 1 more
- Zbp1 (Z-DNA binding protein 1): acts upstream of or within, ISO | involved in, IDA PMID:22423968; IDA PMID:27746097; IMP PMID:27819681; IMP PMID:27819682; 8 more
- Fas (Fas cell surface death receptor): acts upstream of or within, IGI with Ripk1 PMID:21052097 | involved in, IBA; ISO

Genes annotated directly: involved in, IEA; ISO (4):
- Fasl (Fas ligand)
- Ripk3 (receptor-interacting serine-threonine kinase 3)
- Tlr3 (toll-like receptor 3)
- Fadd (Fas associated via death domain)
